Blepharophimosis
Homo sapiens, Enrichr library DisGeNET

Set type: genes associated with a disease
Resource: https://www.disgenet.org

Genes (87):
DOK7 DGCR8 ATR TUBB MLXIPL GTF2IRD1 KCNJ2 TBL2 LIMK1 MECP2 DCHS1 MED12 KRAS PHF6 STAC3 BRPF1 COLEC10 UBE3B SLC6A17 ABCC9 TBX15 CUL4B DNMT3A NSUN2 MUSK
KAT6B CLIP2 RAPSN SMARCA2 ESS2 FOXL2 LMNA SEPTIN9 BMP15 TXNL4A RERE COL25A1 ERCC1 ARID1B BAZ1B GPC6 RAB18 DGCR6 DGCR2 FOXG1 THOC6 WDR35 KMT2A MYCN KANSL1
GATAD2B PIEZO2 ERCC6 ORC1 LIG4 HHAT TP63 PYCR1 HNF1B SOX14 GTF2I ELN MCTP2 PAX3 GJA1 SLC2A10 SCARF2 MASP1 MAFB CHN1 SMO SOX9 RBMX HSPG2 MOGS
TRA SMAD4 RFC2 BCOR MYH3 STRA6 ZMPSTE24 TBX1 COLEC11 SMOC1 FAT4 RECQL4
